Gene list: HP_APLASIA_HYPOPLASIA_OF_THE_DISTAL_PHALANGES_OF_THE_HAND
Species: Homo sapiens
Database: MSigDB 2026.2.Hs, Human Phenotype Ontology
Description: Aplasia/Hypoplasia of the distal phalanges of the hand. Absence or underdevelopment of the distal phalanges. [https://orcid.org/0000-0002-0736-9199]
Exact source: HP:0009835

Members (129):
ABCC9, ACP5, ACTL6B, ALG6, ARHGAP31, ARID1A, ARID1B, ARID2, ARSL, ASCC3, ATP6V1B2, BCR, BMPR1B, BRF1, CBFB, CCDC22, CHST11, CHST3, CHUK, CLCN7, COG4, COL10A1, COL2A1, COMP, CRIPT,
CRKL, CWC27, DLL4, DOCK6, DVL1, DYNC2LI1, EDA, EDA2R, EOGT, ERI1, EVC, EVC2, FIG4, FLNA, FLNB, FN1, FTSJ1, GDF5, GGCX, GJA5, GJA8, GLI1, GLI3, GNAS, GNPNAT1,
GPC3, GPC4, HNRNPR, HOXA13, HOXD13, IFT122, IFT43, IFT52, IFT57, IGF2, IHH, JAG1, KCNH1, KCNJ8, KCNN3, KDM5C, KNSTRN, LBR, LMNA, MAP3K7, MAPK1, MAU2, MCTP2, MED16, MGP,
MTOR, NFIX, NOG, NOTCH1, NOTCH2, NSDHL, NXN, PCNT, PDGFRB, PGAP2, PGAP3, PHF6, PIGB, PIGF, PIGL, PIGN, PIGO, PIGS, PIGV, PIGW, PIGY, PIK3CD, POC1A, POR, PRKACA,
PRKACB, PRMT7, PTBP1, PTCH1, PTHLH, RBPJ, ROR2, RPS6KA3, SALL4, SETBP1, SLC25A24, SMARCA2, SMARCB1, SMARCE1, SOX11, STAMBP, TBC1D24, TBX3, TGFBR2, TRPS1, TRPV4, TWIST1, VAC14, VKORC1, VPS35L,
WDR19, WDR35, ZBTB20, ZMPSTE24
